Gene group: Immunoglobulin kappa (IGK)
Species: Homo sapiens
Database: HGNC gene groups
Identifier: HGNC group 887
Parent terms: subgroup of Immunoglobulins (IG)
Child terms with annotated genes: Immunoglobulin kappa locus at 2p11.2 (IGK) (83); Immunoglobulin kappa (IGK) orphons (32)

Immunoglobulin kappa locus at 2p11.2 (IGK) (83):
IGK IGKC IGKJ1 IGKJ2 IGKJ3 IGKJ4 IGKJ5 IGKV1-12 IGKV1-13 IGKV1-16 IGKV1-17 IGKV1-22 IGKV1-27 IGKV1-32 IGKV1-33 IGKV1-35 IGKV1-37 IGKV1-39 IGKV1-5 IGKV1-6 IGKV1-8 IGKV1-9 IGKV1D-12 IGKV1D-13 IGKV1D-16
IGKV1D-17 IGKV1D-22 IGKV1D-27 IGKV1D-32 IGKV1D-33 IGKV1D-35 IGKV1D-37 IGKV1D-39 IGKV1D-42 IGKV1D-43 IGKV1D-8 IGKV2-10 IGKV2-14 IGKV2-18 IGKV2-19 IGKV2-23 IGKV2-24 IGKV2-26 IGKV2-28 IGKV2-29 IGKV2-30 IGKV2-36 IGKV2-38 IGKV2-4 IGKV2-40
IGKV2D-10 IGKV2D-14 IGKV2D-18 IGKV2D-19 IGKV2D-23 IGKV2D-24 IGKV2D-26 IGKV2D-28 IGKV2D-29 IGKV2D-30 IGKV2D-36 IGKV2D-38 IGKV2D-40 IGKV3-11 IGKV3-15 IGKV3-20 IGKV3-25 IGKV3-31 IGKV3-34 IGKV3-7 IGKV3D-11 IGKV3D-15 IGKV3D-20 IGKV3D-25 IGKV3D-31
IGKV3D-34 IGKV3D-7 IGKV4-1 IGKV5-2 IGKV6-21 IGKV6D-21 IGKV6D-41 IGKV7-3

Immunoglobulin kappa (IGK) orphons (32):
- IGKV1OR-2 (immunoglobulin kappa variable 1/OR-2 (pseudogene))
- IGKV1OR-3 (immunoglobulin kappa variable 1/OR-3 (pseudogene))
- IGKV1OR-4 (immunoglobulin kappa variable 1/OR-4 (pseudogene))
- IGKV1OR1-1 (immunoglobulin kappa variable 1/OR1-1 (pseudogene))
- IGKV1OR10-1 (immunoglobulin kappa variable 1/OR10-1 (pseudogene))
- IGKV1OR15-118 (immunoglobulin kappa variable 1/OR15-118 (pseudogene))
- IGKV1OR2-0 (immunoglobulin kappa variable 1/OR2-0 (non-functional))
- IGKV1OR2-1 (immunoglobulin kappa variable 1/OR2-1 (pseudogene))
- IGKV1OR2-108 (immunoglobulin kappa variable 1/OR2-108 (non-functional))
- IGKV1OR2-11 (immunoglobulin kappa variable 1/OR2-11 (pseudogene))
- IGKV1OR2-118 (immunoglobulin kappa variable 1/OR2-118 (pseudogene))
- IGKV1OR2-2 (immunoglobulin kappa variable 1/OR2-2 (pseudogene))
- IGKV1OR2-3 (immunoglobulin kappa variable 1/OR2-3 (pseudogene))
- IGKV1OR2-6 (immunoglobulin kappa variable 1/OR2-6 (pseudogene))
- IGKV1OR2-9 (immunoglobulin kappa variable 1/OR2-9 (pseudogene))
- IGKV1OR22-1 (immunoglobulin kappa variable 1/OR22-1 (pseudogene))
- IGKV1OR22-5 (immunoglobulin kappa variable 1/OR22-5 (pseudogene))
- IGKV1OR9-1 (immunoglobulin kappa variable 1/OR9-1 (pseudogene))
- IGKV1OR9-2 (immunoglobulin kappa variable 1/OR9-2 (pseudogene))
- IGKV1ORY-1 (immunoglobulin kappa variable 1/ORY-1 (pseudogene))
- IGKV2OR2-1 (immunoglobulin kappa variable 2/OR2-1 (pseudogene))
- IGKV2OR2-10 (immunoglobulin kappa variable 2/OR2-10 (pseudogene))
- IGKV2OR2-2 (immunoglobulin kappa variable 2/OR2-2 (pseudogene))
- IGKV2OR2-4 (immunoglobulin kappa variable 2/OR2-4 (pseudogene))
- IGKV2OR2-7 (immunoglobulin kappa variable 2/OR2-7 (pseudogene))
- IGKV2OR2-7D (immunoglobulin kappa variable 2/OR2-7D (pseudogene))
- IGKV2OR2-8 (immunoglobulin kappa variable 2/OR2-8 (pseudogene))
- IGKV2OR22-3 (immunoglobulin kappa variable 2/OR22-3 (pseudogene))
- IGKV2OR22-4 (immunoglobulin kappa variable 2/OR22-4 (pseudogene))
- IGKV3OR2-268 (immunoglobulin kappa variable 3/OR2-268 (non-functional))
- IGKV3OR2-5 (immunoglobulin kappa variable 3/OR2-5 (pseudogene))
- IGKV3OR22-2 (immunoglobulin kappa variable 3/OR22-2 (pseudogene))
